GOBP_CELLULAR_RESPONSE_TO_L_GLUTAMATE
Homo sapiens, MSigDB 2026.2.Hs, GO biological process

cellular response to L-glutamate

Exact source: GO:1905232

Members (8):
AMIGO1, BAIAP2, BCL11A, FYN, GRIA1, GRIN2D, HPCA, PRKN
